Organism: Homo sapiens
Source: CellMarker 2.0
Tissue: Brain
Condition: normal

Marker genes (1):
- NMU (neuromedin U): single-cell sequencing (PMID 27339989)

Cell type: Lake et al.Science.In8, Brain
Cell Ontology: CL:0000540
Papers: Neuronal subtypes and diversity revealed by single-nucleus RNA sequencing of the human brain. Science (New York, N.Y.) 2016 (PMID 27339989)
